# cd8

Organism: Homo sapiens
Source: Harmonizome dataset GeneRIF Biological Term Annotations
Set type: biological term
Association: gene-biological term associations from literature-supported statements describing functions of genes
Measurement: association by literature curation

Genes (334):
TLR2, DCT, TBX21, C1QBP, CXCR3, IL17A, MCL1, CD4, CCL17, HMOX1, IGFBP3, NOTCH1, TNFAIP3, STAT5B, MIR155, IL1A, TLR4, BTLA, CD244, CD209, KDM5B, BID, CCL4, G6PC2, XCL1,
PDIA3, KDM5D, TGFBR2, CTAG1B, MTCP1, CSF3, PSMB11, TNFRSF9, IL24, IFNL3, FYN, CD8A, SLC30A8, PDGFB, FAP, ABCC1, TLR7, TRD, TNFRSF10C, F2R, CD247, DAPP1, KIR2DL3, PTGS2, APP,
CXCL10, MLANA, UNC13D, MICA, BIRC7, CTNNB1, CD28, PIK3CD, IFNG, TLR3, KIR2DS4, PTPN6, CCR6, ALCAM, ITGB2, CCL21, CCL3L1, ZNF175, TNFRSF8, LTBR, APOBEC3F, CXCL11, NFATC2, CTSW, PLAC1,
IL15, XAGE1B, CCR7, IL18, ICAM1, FCGR3A, CEACAM5, PRKCQ, MIR17HG, ERAP2, AFP, PRF1, IL21, HSPB1, TGFBR1, ACRBP, IL15RA, MAPK14, IL1B, MBP, TNFSF9, SPATA2, TNFSF12, PLAU, CD70,
STAT1, ZAP70, ST3GAL1, WT1, TSLP, CD226, LILRB2, IL16, DNAJC2, TNFSF10, CD5, LEP, LTB, ALK, NOD1, LILRB1, IL2RB, CD27, KLRC2, SATB1, UBXN11, FOXO1, LAG3, CXCR4, TLR8,
SELE, CRTC1, ABCB1, GZMB, CD40LG, PDCD1, CD47, TRA, TOX, TRB, MTOR, CD69, TNFRSF25, ADA, PTPRC, IL27, HFE, IL6, HLA-A, IL2RG, TPBG, ADRB2, CD274, CD59, CD40,
HSP90B1, LGALS9, KLRF1, CTLA4, DGKA, BIRC5, HLA-B, CCR4, TIPE2, IL4R, CD38, MIR200A, IL13RA2, KLRC1, CXCL12, IL22, ID2, PI4K2B, ERAP1, CALR, PAEP, CD160, HLA-DMB, ANGPT2, HSP90AA1,
RIGI, TNFRSF10D, F2, ANXA1, CXCL9, MUC1, CXCL16, CD86, CEACAM6, TYR, CCR5, TERT, NFATC1, LAMP1, IFNB1, CD53, PDE4B, IGHE, CD1D, KCNA3, DOCK8, TLR9, KLRB1, NPPB, KRT14,
RC3H1, IL17RA, CDKN1B, TNFRSF21, IFNA1, HAVCR2, PRTN3, CXCL13, STAT3, IL2, SCGB2A2, SPARC, IL4, SELPLG, LRP1, ITK, CCL19, SIGLEC1, CXCR6, KLRK1, BCL2L11, IL17F, CYP1B1, IL21R, RAC1,
TRAF1, HNF1A, IL7, PTGS1, IL4I1, EFHD2, TYROBP, VCAM1, CD6, HCST, TAPBP, PTH, IL10, TMC8, ITGAE, IL12RB1, ITGA4, MAPK1, EGFR, CD48, HLA-E, CCL3, BCL6, NPM1, B3GAT1,
CD80, LY75, HLA-DRA, DPP4, EOMES, KLRG1, IL5, NEWENTRY, SH2D1A, FAS, FLT3LG, HNRNPA2B1, CASP3, TNFRSF1B, CDC42, GNLY, TGFB1, ANPEP, HLA-C, NOTCH2, FASLG, TGM2, FCGR2B, PDCD1LG2, CD276,
PVR, HDAC3, CD19, CXCR1, IL2RA, PMEL, TNFRSF4, IDO1, DICER1, CXCL8, TNFSF4, APOBEC3G, CLEC2B, CD8B, TRAT1, CCND1, THY1, ITGAX, ZBTB7B, MCAM, SLC2A1, BCL2L1, DGKZ, B2M, CCR1,
IL12A, BAK1, LGALS1, CX3CL1, FOXP3, NOS2, IL7R, RAB33A, TNF, BIRC3, PRDM1, BCL3, IL13, TCIRG1, BCL2, NFAT5, ETS1, ICOS, CLEC4A, HLA-G, TREML2, LEF1, HMGB1, NFKB1, ABCC2,
MBD2, CCL5, GATA3, CTSC, LTB4R, ENTPD1, TRG, CLEC10A, IFNGR1
